Gene list: adjuvant
Species: Homo sapiens
Database: Harmonizome dataset GeneRIF Biological Term Annotations
Set type: biological term
Association: gene-biological term associations from literature-supported statements describing functions of genes
Measurement: association by literature curation

Genes (164):
ABCB1, AKT1, APC, AQP9, AR, ARL6IP5, ATM, BAG1, BAX, BCL2, BIRC5, BRAF, BRCA1, BRCA2, C9, CA9, CAPN2, CCL18, CCND1, CD226, CD24, CD40, CD44, CDA, CDH1,
CDKN1A, CDKN2A, CDO1, CEACAM7, CHEK2, CRP, CTAG1B, CTSD, CTSS, CXCL12, CXCL14, CYP2B6, CYP2C19, CYP2D6, DCK, DPYD, DUT, E2F1, EGFR, EIF4EBP1, EPCAM, ERBB2, ERBB3, ERCC1, ESR1,
ESR2, EZR, F3, FCGR2A, FCGR3A, FGA, FGF2, FGFR3, FGG, FHIT, FLT1, FLT3LG, GOLM2, GOLPH3, GRN, GSTP1, HIF1A, HOXA1, HSD17B14, HSP90AA1, HSP90B1, HSPA14, HSPA4, HSPA5, HSPA9,
HSPD1, IDO1, IL11, ITGB1, KEAP1, KRAS, KRT19, KRT20, L1CAM, LCN2, LGR5, LMNA, LMTK3, MAGEA1, MAL, MAPT, MCAM, MGMT, MIR10A, MIR126, MIR150, MIR21, MKI67, MLH1, MLKL,
MMP13, MMP8, MMP9, MTHFR, MTOR, MUC1, NCOA3, NEUROG1, NME1, NOTCH3, NPPB, PARP1, PGR, PIK3CA, PLA2G2A, PLAU, PPARG, PPP3R1, PRAME, PTGS2, PTP4A3, PYCARD, RARA, RB1, RET,
RRM1, RRM2, RUVBL1, RXRA, S100A2, S100A4, S100B, SATB1, SCGB2A2, SCN1A, SERPINE1, SLC28A3, SLC29A1, SMAD4, SMUG1, SOD2, STAT3, STMN1, SULT1A1, TFF1, TGFB1, TLR2, TLR4, TNFRSF10A, TNFRSF11A,
TNFRSF6B, TOP1, TOP2A, TP53, TRPS1, TUBB3, TYMP, TYMS, UMPS, VEGFA, WIF1, WNT5B, XRCC1, YAP1
